Relations of Homo sapiens COPS9 in curated interaction databases, through Pathway Commons

COPS9 interacts with APPBP2 (BioGRID) [PMID 33961781]; BTBD1 (BioGRID) [PMID 33961781]; BTBD2 (BioGRID) [PMID 33961781]; C19orf25 (BioGRID) [PMID 22939629]; COPS2 (BioGRID) [PMID 26456823, 33961781]; COPS3 (IntAct/BioGRID) [PMID 26186194, 26456823, 28514442, 32034103, 33961781]; COPS4 (BioGRID) [PMID 33961781]; COPS5 (IntAct/BioGRID) [PMID 21145461, 23776465, 26456823, 33961781]; COPS6 (IntAct/BioGRID) [PMID 19615732, 21145461, 26456823, 33961781]; COPS7A (BioGRID) [PMID 33961781]; COPS7B (BioGRID) [PMID 33961781]; COPS8 (BioGRID) [PMID 26456823, 33961781]; CSGALNACT2 (BioGRID) [PMID 33961781]; CUL1 (IntAct/BioGRID) [PMID 21145461, 23776465]; CUL2 (IntAct/BioGRID) [PMID 21145461, 33961781]; CUL3 (IntAct/BioGRID) [PMID 21145461, 23776465, 35563538]; CUL4A (IntAct/BioGRID) [PMID 21145461, 31973889, 33961781]; CUL4B (IntAct/BioGRID) [PMID 21145461, 31973889, 33961781]; CUL5 (IntAct/BioGRID) [PMID 21145461]; DCAF11 (BioGRID) [PMID 33961781]; DCUN1D1 (IntAct/BioGRID) [PMID 21145461]; DDB1 (BioGRID) [PMID 35271311]; DDB2 (BioGRID) [PMID 33961781]; DHPS (BioGRID) [PMID 33961781]; ERCC8 (BioGRID) [PMID 33961781].
COPS9 interacts with FAAP100 (BioGRID) [PMID 33961781]; FBXO17 (BioGRID) [PMID 33961781]; FEM1B (BioGRID) [PMID 33961781]; GPS1 (BioGRID) [PMID 26456823, 32034103, 33961781]; IFI30 (BioGRID) [PMID 33961781]; KLHL15 (BioGRID) [PMID 33961781]; KLHL18 (BioGRID) [PMID 33961781]; LRR1 (BioGRID) [PMID 33961781]; NEDD8 (IntAct/BioGRID) [PMID 21145461]; PHIP (BioGRID) [PMID 29089422]; RBX1 (BioGRID) [PMID 30349055]; RIGI (BioGRID) [PMID 32513696]; RPL11 (BioGRID) [PMID 23776465]; SNX27 (BioGRID) [PMID 33961781]; UBASH3A (IntAct/BioGRID) [PMID 32296183]; UBR1 (BioGRID) [PMID 33961781]; UNK (BioGRID) [PMID 25737280]; ZRANB3 (BioGRID) [PMID 33961781].